Organism: Bos taurus
Source: Gene Ontology annotations
Aspect: biological process
Evidence codes: IBA biological aspect of ancestor; IEA electronic annotation

Genes annotated directly (1):
- SPATA18 (spermatogenesis associated 18): involved in, IEA; IBA

GO term: mitophagy by internal vacuole formation
The process in which cells degrade mitochondria by inducing a vacuole-like structure which directly engulfs and degrades the unhealthy mitochondria by accumulating lysosomes.
Identifier: GO:0035695
Parent terms: is a autophagy of mitochondrion
